# norethindrone acetate

Organism: Homo sapiens
Source: DrugCentral

Targets (7):
- AR (androgen receptor): pIC50 7.12; nuclear hormone receptor
- CYP2C19 (cytochrome P450 family 2 subfamily C member 19): pIC50 6.097; enzyme
- ESR1 (estrogen receptor 1): pKi 6.64; nuclear hormone receptor
- NR3C1 (nuclear receptor subfamily 3 group C member 1): pKi 6.533; nuclear hormone receptor
- PGR (progesterone receptor): agonist; mechanism of action; pED50 11.26; nuclear hormone receptor
- SHBG (sex hormone binding globulin): pKd 7.97; secreted
- SLC6A4 (solute carrier family 6 member 4): pKi 5.62; transporter
